Organism: Homo sapiens
Source: Enrichr library ProteomicsDB 2020
Set type: proteins with high abundance in a cell line or tissue by mass spectrometry
Resource: https://www.proteomicsdb.org/

Genes (370):
AEBP2, AFAP1L2, AFF4, AHDC1, AHNAK2, AIFM2, ALDH1A3, ALKBH2, ANKRD39, ANKRD54, ANLN, ANO1, ANP32B, ANXA1, ANXA3, ARHGAP32, ARHGEF5, ARRDC1, ATOX1, ATP5ME, ATP6V1F, AXIN1, BAIAP2, BANF1, BARD1,
BCAR1, BCL2L15, BIRC2, BNIP3L, BOLA2B, BRMS1, BTD, BTN2A1, BUB1, BZW2, C14orf119, C1GALT1C1, CADM4, CCDC82, CD9, CDCA3, CDCP1, CDH3, CENATAC, CERS2, CFL1, CGREF1, CHCHD10, CHKA, CHM,
CHMP4C, CHORDC1, CHPF, CIT, CKS2, CNNM3, CNTN1, COBL, CORO1B, COX17, CRIPT, CSDE1, CSNK2A2, CSNK2B, CTHRC1, CTNNBIP1, CTSB, CTSV, CTTN, CYB5B, CYTH3, DCBLD2, DCUN1D3, DDR1, DHCR7,
DHX32, DNAAF10, DNAJC15, DNAJC25, DOCK9, DPP3, DTWD2, DTYMK, DUSP23, DUT, DVL3, DYNC1I1, EGFR, EHHADH, EIF3J, ELMO3, ELOC, EMC9, EPC1, EPHA2, ERCC6L, ERF, ERI1, ETV3, EVI5,
EXPH5, EZR, FAAP100, FAIM, FAM168A, FAM32A, FCER1G, FKBPL, FLYWCH2, FMN1, FOSL1, FOXJ3, FPGT, FRMD8, FURIN, GABARAPL1, GATC, GDA, GLB1L2, GLRX3, GNE, GOLIM4, GON4L, GOPC, GPR180,
GPRC5A, GPS2, GRPEL1, GSTO1, GSTP1, GTF2IRD1, HAUS2, HDAC4, HGS, HLCS, HMMR, HPGD, HSPB6, ID1, IFRD1, IFT81, IGF1R, IGF2, IGFBP3, ITGB4, IVNS1ABP, KCTD9, KDM6A, KIF5B, KLC2,
KLF5, KNSTRN, LAMA5, LARP6, LASP1, LATS1, LCLAT1, LPCAT2, LRRC20, LRRC42, LSM14A, LTBR, LYST, MACF1, MAFK, MAML1, MANSC1, MAP3K2, MAPRE1, MAT2B, MCAT, MED13, MELTF, MGAT5, MICALL2,
MLXIP, MMACHC, MMADHC, MMGT1, MOSPD1, MRGBP, MRPL14, MRPL27, MRPL32, MRPL33, MRPL42, MRPL57, MTCL2, MTRF1L, MTUS1, MTX1, MUS81, MYO10, MYO9A, NAA30, NDEL1, NDFIP2, NEK3, NEO1, NFAT5,
NFKBIB, NHSL1, NOTCH3, NR2C2AP, NRP2, NSUN4, NTAN1, NUDT15, NUDT5, NXN, OLA1, ORC3, OTUD4, OXR1, PAFAH1B2, PAK2, PDCD5, PDLIM4, PDRG1, PDZD8, PEDS1, PFDN2, PFDN4, PFDN6, PHF21A,
PHLDA1, PIBF1, PINX1, PKMYT1, PLXNA2, PMS2P11, POLI, POLL, PPFIA1, PPFIBP1, PPP2R1B, PPP6R3, PRPF18, PSMC3IP, PTMS, PTPN12, PTS, R3HCC1L, R3HDM4, RAB11FIP5, RAB6A, RAD51, RAD51AP1, RALGPS2, RANBP1,
RBM38, RBP1, RCE1, RELA, RELL1, REPIN1, REST, RFC4, RGL2, RIN1, RNF216, RPAP2, RPL26, RPL26L1, RPL32, RPL35, RPL6, RPP14, RPP25, RPS27, RPS29, S100A11, S100A16, S100A2, S100A4,
SAC3D1, SACK1D, SACK1G, SART1, SAV1, SCAND1, SDC1, SDC4, SELPLG, SENP2, SENP8, SEPTIN10, SERINC5, SH2D4A, SH3RF1, SHB, SLC16A3, SLC20A2, SLC2A1, SLC35F2, SLC38A9, SLC39A6, SLC41A3, SLC7A5, SLCO4A1,
SMPD2, SMURF2, SNX9, SORBS1, SORBS3, SOWAHC, SPINT2, SREBF2, SSH3, STARD13, STEAP1, STEAP2, STMN2, STRAP, STRN3, SUFU, SYT1, TANC1, TCF7L2, TECR, TGFBR1, TMCO6, TMEM123, TMEM128, TMEM161A,
TMEM41B, TMEM59, TNFRSF10A, TNRC18, TNS3, TOMM34, TPCN1, TPPP3, TRERF1, TRIM2, TRIM29, TRIM33, TRIM59, TRMT112, TSC22D1, TSEN54, TSPYL1, TTC21B, TTPAL, TXN, TXNDC9, TYSND1, TYW5, UBE2A, UBE2C,
UBE2N, UBE2T, UBE2V2, UBIAD1, UBL7, USP1, USP40, USP54, VANGL1, VMA21, WFS1, WLS, ZBTB2, ZFAND2B, ZNF460, ZNF511, ZNF579, ZNF629, ZNF770, ZNF787

Gene list: Melanoma C32 PDB:200065 C32 CRC65
